Organism: Homo sapiens
Source: GeneSigDB
Tissue: Head and Neck Cancer
Study organism: Human
Platform: affy_HG-U95A
Source paper: PMID 12874079, Table3c1

Genes (47):
GMPS, FUCA1, LSM4, GZMH, PFKFB4, PLOD3, MYO7A, IMPDH1, RHOC, NMU, PTGDS, AIP, EFNB1, HPGD, P4HA2, MAOB, AOX1, SCEL, TPX2, IDS, ANXA1, TK1, CRABP1, GSDME, MYD88,
ACADM, IGFBP3, ENO2, MYO1B, MGLL, CSTB, RCAN2, UCK2, ALOX12, AURKA, AMD1, NR4A1, INPP1, NREP, UBE2S, ACP3, PLOD1, NUCB2, HEXA, COPE, ITSN2, RAB11A

Signature: HeadandNeck_Sok03_51genes
Table 3c. Gene Descriptions of HNSCCA(head and neck squamous cell carcinomas)-related genes with P<.001 Cytosolic
